Dermatan Sulfate
Homo sapiens, Harmonizome dataset CTD Gene-Chemical Interactions

Any of a group of glycosaminoglycans with repeating units consisting of variously sulfated beta1->4-linked L-iduronyl-(beta1->3)-N-acetyl-D-galactosamine units. (Chemical Entities of Biological Interest Ontology, CHEBI_18376)

Link: http://ctdbase.org/detail.go?type=chem&acc=D003871
Set type: chemical
Association: gene-chemical associations by manual literature curation
Measurement: association by literature curation

Genes (14):
- BDNF (brain derived neurotrophic factor)
- F2 (coagulation factor II, thrombin)
- FGF10 (fibroblast growth factor 10)
- FGF16 (fibroblast growth factor 16)
- FGF18 (fibroblast growth factor 18)
- FGF2 (fibroblast growth factor 2)
- FGF23 (fibroblast growth factor 23)
- FGF7 (fibroblast growth factor 7)
- GDNF (glial cell derived neurotrophic factor)
- HBEGF (heparin binding EGF like growth factor)
- MDK (midkine)
- PTN (pleiotrophin)
- SERPIND1 (serpin family D member 1)
- VEGFA (vascular endothelial growth factor A)
